phosphonoacetaldehyde hydrolase activity
Pseudomonas aeruginosa PAO1, Gene Ontology annotations

Catalysis of the reaction: H2O + phosphonoacetaldehyde = acetaldehyde + H+ + phosphate.

Identifier: GO:0050194
Parent terms: is a hydrolase activity, acting on carbon-phosphorus bonds
Aspect: molecular function
Evidence codes: IDA direct assay; IEA electronic annotation

Genes annotated directly (1):
- phnX (phosphonoacetaldehyde hydrolase): enables, IDA PMID:9332393; IEA
